MP_DECREASED_INGUINAL_FAT_PAD_WEIGHT
Mus musculus, MSigDB 2026.2.Mm, Mammalian Phenotype Ontology

less than average weight of the encapsulated adipose tissue found in the groin

Exact source: MP:0009293

Members (39):
- Pparg (peroxisome proliferator activated receptor gamma)
- Npy6r (neuropeptide Y receptor Y6)
- Ptpn1 (protein tyrosine phosphatase, non-receptor type 1)
- Lpin1 (lipin 1)
- Npr3 (natriuretic peptide receptor 3)
- Ddit4l (DNA-damage-inducible transcript 4-like)
- Cyth3 (cytohesin 3)
- Ghr (growth hormone receptor)
- Mss51 (MSS51 mitochondrial translational activator)
- Plaat3 (phospholipase A and acyltransferase 3)
- Dok1 (docking protein 1)
- Arv1 (ARV1 homolog, fatty acid homeostasis modulator)
- Npffr2 (neuropeptide FF receptor 2)
- Samd4 (sterile alpha motif domain containing 4)
- Adig (adipogenin)
- Drd2 (dopamine receptor D2)
- G0s2 (G0/G1 switch gene 2)
- Zfp467 (zinc finger protein 467)
- Ccny (cyclin Y)
- Cidec (cell death-inducing DFFA-like effector c)
- Rps6kb1 (ribosomal protein S6 kinase B1)
- Bscl2 (BSCL2 lipid droplet biogenesis associated, seipin)
- Eif4ebp1 (eukaryotic translation initiation factor 4E binding protein 1)
- C1qtnf2 (C1q and tumor necrosis factor related protein 2)
- Gng3 (guanine nucleotide binding protein (G protein), gamma 3)
- Lgals12 (lectin, galactose binding, soluble 12)
- Lncenc1 (long non-coding RNA, embryonic stem cells expressed 1)
- Eif4h (eukaryotic translation initiation factor 4H)
- Kbtbd2 (kelch repeat and BTB (POZ) domain containing 2)
- Acer1 (alkaline ceramidase 1)
- Bub1b (BUB1B, mitotic checkpoint serine/threonine kinase)
- Esrra (estrogen related receptor, alpha)
- Rxfp4 (relaxin family peptide receptor 4)
- Plin1 (perilipin 1)
- Id2 (inhibitor of DNA binding 2)
- Rbl1 (RB transcriptional corepressor like 1)
- Pnrc2 (proline-rich nuclear receptor coactivator 2)
- Sprtn (SprT-like N-terminal domain)
- Mstn (myostatin)
